# Familial hypoaldosteronism ORPHA:427

Organism: Homo sapiens
Source: Enrichr library Orphanet Augmented 2021
Set type: genes associated with a disease
Resource: http://www.orphadata.org/

Genes (101):
- ABCD1P2 (ATP binding cassette subfamily D member 1 pseudogene 2)
- ABCD1P5 (ATP binding cassette subfamily D member 1 pseudogene 5)
- ADAM6 (ADAM metallopeptidase domain 6 (pseudogene))
- AL031601
- ANHX (anomalous homeobox)
- CUBNP1 (cubilin pseudogene 1)
- CYP11B1 (cytochrome P450 family 11 subfamily B member 1)
- CYP11B2 (cytochrome P450 family 11 subfamily B member 2)
- DUX4L16 (double homeobox 4 like 16 (pseudogene))
- DUX4L17 (double homeobox 4 like 17 (pseudogene))
- DUX4L18 (double homeobox 4 like 18 (pseudogene))
- DUX4L19 (double homeobox 4 like 19 (pseudogene))
- DUX4L21 (double homeobox 4 like 21 (pseudogene))
- DUX4L25 (double homeobox 4 like 25 (pseudogene))
- DUX4L45 (double homeobox 4 like 45 (pseudogene))
- FAM231C
- FAM47B (family with sequence similarity 47 member B)
- FAM90A23 (family with sequence similarity 90 member A23)
- FAM90A9 (family with sequence similarity 90 member A9)
- HTR3D (5-hydroxytryptamine receptor 3D)
- IRX1P1 (iroquois homeobox 1 pseudogene 1)
- KRT126P (keratin 126, pseudogene)
- MROH4P (maestro heat like repeat family member 4, pseudogene)
- NOBOX (NOBOX oogenesis homeobox)
- NUP210P1 (nucleoporin 210 pseudogene 1)
- OR10A7 (olfactory receptor family 10 subfamily A member 7)
- OR10C1 (olfactory receptor family 10 subfamily C member 1)
- OR10H2 (olfactory receptor family 10 subfamily H member 2)
- OR10H3 (olfactory receptor family 10 subfamily H member 3)
- OR10H4 (olfactory receptor family 10 subfamily H member 4)
- OR10H5 (olfactory receptor family 10 subfamily H member 5)
- OR10K1 (olfactory receptor family 10 subfamily K member 1)
- OR11G2 (olfactory receptor family 11 subfamily G member 2)
- OR11H1 (olfactory receptor family 11 subfamily H member 1)
- OR11H2 (olfactory receptor family 11 subfamily H member 2)
- OR14J1 (olfactory receptor family 14 subfamily J member 1)
- OR1D3P (olfactory receptor family 1 subfamily D member 3 pseudogene)
- OR1I1 (olfactory receptor family 1 subfamily I member 1)
- OR1S2 (olfactory receptor family 1 subfamily S member 2)
- OR2A15P (olfactory receptor family 2 subfamily A member 15 pseudogene)
- OR2F2 (olfactory receptor family 2 subfamily F member 2)
- OR2G2 (olfactory receptor family 2 subfamily G member 2)
- OR2J1 (olfactory receptor family 2 subfamily J member 1)
- OR2J2 (olfactory receptor family 2 subfamily J member 2)
- OR2M2 (olfactory receptor family 2 subfamily M member 2)
- OR2M5 (olfactory receptor family 2 subfamily M member 5)
- OR2M7 (olfactory receptor family 2 subfamily M member 7)
- OR2T12 (olfactory receptor family 2 subfamily T member 12)
- OR2T7 (olfactory receptor family 2 subfamily T member 7 (gene/pseudogene))
- OR2V2 (olfactory receptor family 2 subfamily V member 2)
- OR2W5 (olfactory receptor family 2 subfamily W member 5 (gene/pseudogene))
- OR2Y1 (olfactory receptor family 2 subfamily Y member 1)
- OR2Z1 (olfactory receptor family 2 subfamily Z member 1)
- OR3A4P (olfactory receptor family 3 subfamily A member 4 pseudogene)
- OR4C5 (olfactory receptor family 4 subfamily C member 5)
- OR4D11 (olfactory receptor family 4 subfamily D member 11)
- OR4D2 (olfactory receptor family 4 subfamily D member 2)
- OR4D6 (olfactory receptor family 4 subfamily D member 6)
- OR4K15 (olfactory receptor family 4 subfamily K member 15)
- OR4K5 (olfactory receptor family 4 subfamily K member 5)
- OR4M1 (olfactory receptor family 4 subfamily M member 1)
- OR51D1 (olfactory receptor family 51 subfamily D member 1)
- OR51L1 (olfactory receptor family 51 subfamily L member 1)
- OR56A4 (olfactory receptor family 56 subfamily A member 4)
- OR6C3 (olfactory receptor family 6 subfamily C member 3)
- OR6K2 (olfactory receptor family 6 subfamily K member 2)
- OR7C2 (olfactory receptor family 7 subfamily C member 2)
- OR7D4 (olfactory receptor family 7 subfamily D member 4)
- OR7G2 (olfactory receptor family 7 subfamily G member 2)
- OR8U3 (olfactory receptor family 8 subfamily U member 3)
- OR9Q2 (olfactory receptor family 9 subfamily Q member 2)
- POM121L3P (POM121 transmembrane nucleoporin like 3, pseudogene)
- PPP1R26P2 (protein phosphatase 1 regulatory subunit 26 pseudogene 2)
- PPP1R26P3 (protein phosphatase 1 regulatory subunit 26 pseudogene 3)
- PPP1R26P5 (protein phosphatase 1 regulatory subunit 26 pseudogene 5)
- PRAMEF31P (PRAME family member 31, pseudogene)
- PRNT (prion locus lncRNA, testis expressed)
- PRR20A (proline rich 20A)
- PRR20B (proline rich 20B)
- PRR20C (proline rich 20C)
- PRR20D (proline rich 20D)
- PRR20E (proline rich 20E)
- PRR21 (proline rich 21)
- REXO1L2P (REXO1 like 2, pseudogene)
- REXO1L6P (REXO1 like 6, pseudogene)
- REXO1L8P (REXO1 like 8, pseudogene)
- SALL1P1 (spalt like transcription factor 1 pseudogene 1)
- SERPINA13P (serpin family A member 13, pseudogene)
- SLC29A4P2 (solute carrier family 29 member 4 pseudogene 2)
- SPATA31B1P (SPATA31 subfamily B member 1, pseudogene)
- SPATA31E2P (SPATA31 subfamily E member 2, pseudogene)
- SPATA31E3P (SPATA31 subfamily E member 3, pseudogene)
- SUN5 (Sad1 and UNC84 domain containing 5)
- TAS1R2 (taste 1 receptor member 2)
- TBC1D3P3 (TBC1 domain family member 3 pseudogene 3)
- TEKTL1 (tektin like 1)
- TMCC1P1 (transmembrane and coiled-coil domain family 1 pseudogene 1)
- TRIM64C (tripartite motif containing 64C)
- TUBB8P5 (tubulin beta 8 class VIII pseudogene 5)
- UBTFL2 (UBTF like 2 (pseudogene))
- ZNF646P1 (zinc finger protein 646 pseudogene 1)
